Organism: Saccharomyces cerevisiae S288C
Source: Alliance of Genome Resources disease annotations
Evidence codes: IEA electronic annotation

Associated genes (2):
- PKP1 (protein kinase PKP1): implicated via orthology, IEA based on BCKDK (Hsa), Bckdk (Mmu), Bckdk (Rno)
- PKP2 (protein kinase PKP2): implicated via orthology, IEA based on BCKDK (Hsa), Bckdk (Mmu), Bckdk (Rno)

Disease: branched-chain keto acid dehydrogenase kinase deficiency
An amino acid metabolic disorder that is characterized by autism, epilepsy, intellectual disability, and reduced levels of branched-chain amino acids that has material basis in homozygous mutation in the branched chain keto acid dehydrogenase kinase gene (BCKDK) on chromosome 16p11.
Identifier: DOID:0090126
Synonyms: autism-epilepsy syndrome due to branched chain ketoacid dehydrogenase kinase deficiency; BCKDKD; BCKDK deficiency; BCKDK-RELATED CONDITION; BCKDK-RELATED DISORDERS
Parent terms: is a autosomal recessive disease; is a intellectual disability; is a autistic disorder; is a epilepsy; is a Metabolic Brain Diseases, Inborn; is a amino acid metabolic disorder
